P-P-bond-hydrolysis-driven protein transmembrane transporter activity (GO:0015450)
Drosophila melanogaster, FlyEnrichr library GO Molecular Function 2018

Set type: genes annotated to a Gene Ontology molecular function

Genes (19):
- Tim17b2 (Translocase inner membrane 17)
- CG11779 (uncharacterized protein)
- Tim9b (Translocase of inner membrane 9b)
- Tom20 (Translocase of outer membrane 20)
- Tom7 (Translocase of outer membrane 7)
- CG31229 (uncharacterized protein)
- Tim17b1 (Tim17b1)
- Tom40 (Translocase of outer membrane 40)
- mge (maggie)
- Tim9a (Tim9a)
- tomboy40 (tomboy40)
- Tim17a1 (Tim17a1)
- Tim17a2 (Tim17a2)
- Tim8 (Tim8)
- Tom70 (Translocase of outer membrane 70)
- Tim13 (Tim13)
- Sec61beta (Sec61 beta subunit)
- tomboy20 (tomboy20)
- CG1724 (uncharacterized protein)
